GO term: organelle fusion
Species: Drosophila melanogaster
Database: Gene Ontology annotations
Description: The creation of a single organelle from two or more organelles.
Identifier: GO:0048284
Parent terms: is a organelle organization
Child terms with annotated genes: karyogamy (5); mitochondrial fusion (10); synaptic vesicle to endosome fusion (1); organelle membrane fusion (59); vacuole fusion (3)
Aspect: biological process
Evidence codes: IBA biological aspect of ancestor

Genes annotated directly (2):
- dor (deep orange): involved in, IBA
- Vps11 (Vacuolar protein sorting 11): involved in, IBA

Further genes annotated to more specific terms (72):
- Vti1a (Vesicle transport through interaction with t-SNAREs 1a)
- Rab5 (Rab5)
- Syx7 (Syntaxin 7)
- car (carnation)
- Snap29 (Synaptosomal-associated protein 29kDa)
- Vps45 (Vacuolar protein sorting 45)
- Ykt6 (YKT6 v-SNARE)
- TER94 (Transitional endoplasmic reticulum 94)
- Membrin (membrin)
- Marf (Mitochondrial assembly regulatory factor)
- Plekhm1 (Pleckstrin homology and RUN domain containing M1)
- polo (polo)
- tacc (transforming acidic coiled-coil protein)
- Vps16A (Vacuolar protein sorting 16A)
- CG46280 (uncharacterized protein)
- Arl8 (ADP ribosylation factor-like 8)
- Syx17 (Syntaxin 17)
- Rab11 (Rab11)
- Syt7 (Synaptotagmin 7)
- Gdap1 (Gdap1)
- Sec20 (Secretory 20)
- Stip1 (Stress induced phosphoprotein 1)
- rho-7 (rhomboid-7)
- Sec22 (Secretory 22)
- Syx16 (Syntaxin 16)
- Snap24 (Synaptosomal-associated protein 24kDa)
- Chchd3 (Coiled-coil-helix-coiled-coil-helix domain containing 3)
- CDase (Ceramidase)
- Syx6 (Syntaxin 6)
- msps (mini spindles)
- CG3862 (uncharacterized protein)
- alphaSnap (alpha Soluble NSF attachment protein)
- Vps16B (Vacuolar protein sorting 16B)
- comt (comatose)
- Rab2 (Rab2)
- Snapin (SNAP associated protein)
- Atg5 (Autophagy-related 5)
- Vps39 (Vacuolar protein sorting 39)
- Syt4 (Synaptotagmin 4)
- Bet1 (Blocked early in transport 1)
- Svip (small VCP interacting protein)
- Snx6 (Sorting nexin 6)
- Syx4 (Syntaxin 4)
- Vamp7 (Vesicle-associated membrane protein 7)
- Syx8 (Syntaxin 8)
- Blos2 (Biogenesis of lysosome-related organelles complex 1, subunit 2)
- Snap25 (Synaptosomal-associated protein 25kDa)
- nSyb (neuronal Synaptobrevin)
- atl (atlastin)
- fzo (fuzzy onions)
- Epg5 (ectopic P-granules autophagy protein 5)
- Yip1d1 (Yip1 domain-containing 1)
- Vps8 (Vacuolar protein sorting 8)
- Tusp (tusp)
- aus (argus)
- p115 (p115)
- Atg16 (Autophagy-related 16)
- Syx1A (Syntaxin 1A)
- Syx13 (Syntaxin 13)
- Gos28 (Golgi SNARE, 28 kDa)
- CG5676 (uncharacterized protein)
- Hsp83 (Heat shock protein 83)
- Rab7 (Rab7)
- wisp (wispy)
- Syx5 (Syntaxin 5)
- Opa1 (Optic atrophy 1)
- Blos1 (Biogenesis of lysosome-related organelles complex 1, subunit 1)
- fs(1)Ya (female sterile (1) Young arrest)
- Miga (Mitoguardin)
- Syb (Synaptobrevin)
- lt (light)
- Rbsn-5 (Rabenosyn-5)
